# positive regulation of myeloid dendritic cell activation

Organism: Bos taurus
Source: Gene Ontology annotations
Aspect: biological process
Evidence codes: IEA electronic annotation

Any process that stimulates, induces or increases the rate of myeloid dendritic cell activation.

Genes annotated directly (1):
- CLEC4D (C-type lectin domain family 4 member D): involved in, IEA

Identifier: GO:0030887
Synonyms: up regulation of myeloid dendritic cell activation; up-regulation of myeloid dendritic cell activation; upregulation of myeloid dendritic cell activation
Parent terms: is a positive regulation of leukocyte activation; is a regulation of myeloid dendritic cell activation
Regulates: positively regulates myeloid dendritic cell activation
